GO term: ribonuclease III activity
Species: Caenorhabditis elegans
Database: Gene Ontology annotations
Description: Catalysis of the endonucleolytic cleavage of RNA with 5'-phosphomonoesters and 3'-OH termini; makes two staggered cuts in both strands of dsRNA, leaving a 3' overhang of 2 nt.
Identifier: GO:0004525
Parent terms: is a RNA endonuclease activity producing 5'-phosphomonoesters, hydrolytic mechanism; is a double-stranded RNA-specific ribonuclease activity
Aspect: molecular function
Evidence codes: IBA biological aspect of ancestor; IDA direct assay; IEA electronic annotation; IMP mutant phenotype

Genes annotated directly (3):
- dcr-1 (Death-promoting deoxyribonuclease): enables, IMP PMID:19734881; IDA PMID:20223951; IEA; IBA
- drsh-1 (Ribonuclease 3): enables, IMP PMID:15531879; IEA; IBA
- mrpl-44 (Large ribosomal subunit protein mL44): enables, IEA
